# Leprosy, Lepromatous

Organism: Homo sapiens
Source: Harmonizome dataset HuGE Navigator Gene-Phenotype Associations
Set type: phenotype
Association: gene-phenotype associations by automated GWAS curation
Measurement: genetic association by text-mining

Genes (14):
- DEFB1 (defensin beta 1)
- FCN1 (ficolin 1)
- HLA-DQA1 (major histocompatibility complex, class II, DQ alpha 1)
- HLA-DQB1 (major histocompatibility complex, class II, DQ beta 1)
- HLA-DRB1 (major histocompatibility complex, class II, DR beta 1)
- IFNGR1 (interferon gamma receptor 1)
- IL10 (interleukin 10)
- IL12B (interleukin 12B)
- IL12RB1 (interleukin 12 receptor subunit beta 1)
- IL12RB2 (interleukin 12 receptor subunit beta 2)
- NOD2 (nucleotide binding oligomerization domain containing 2)
- TLR2 (toll like receptor 2)
- TNF (tumor necrosis factor)
- VDR (vitamin D receptor)
